Organism: Mus musculus
Source: Gene Ontology annotations
Aspect: molecular function
Evidence codes: IBA biological aspect of ancestor; IDA direct assay; IEA electronic annotation; IMP mutant phenotype; ISO sequence orthology; TAS traceable author statement

Genes annotated directly (6):
- Acmsd (amino carboxymuconate semialdehyde decarboxylase): enables, IMP (part of L-tryptophan catabolic process) PMID:41389767; IEA
- Coq4 (coenzyme Q4): enables, IEA; ISO PMID:38295803
- Csad (cysteine sulfinic acid decarboxylase): enables, TAS PMID:11997111; IEA
- Echdc1 (enoyl Coenzyme A hydratase domain containing 1): enables, IDA PMID:22016388; IBA
- Gadl1 (glutamate decarboxylase-like 1): enables, IEA; IBA
- Urad (ureidoimidazoline (2-oxo-4-hydroxy-4-carboxy-5) decarboxylase): enables, IDA PMID:16462750

Genes annotated directly: enables, IEA (5):
Ddc, Gad1, Gad2, Hdc, Mvd

Further genes annotated to more specific terms (22):
Acod1 Amd1 Amd2 Azin1 Bkgd Ddt Fahd1 Ggcx Got1 Me1 Me2 Me3 Mlycd Odc1 Paics Pck1 Pck2 Pisd Ppcdc Umps Urod Uxs1

GO term: carboxy-lyase activity
Catalysis of the nonhydrolytic addition or removal of a carboxyl group to or from a compound.
Identifier: GO:0016831
Synonyms: decarboxylase activity
Parent terms: is a carbon-carbon lyase activity
Child terms with annotated genes: aminocarboxymuconate-semialdehyde decarboxylase activity (1); adenosylmethionine decarboxylase activity (2); aromatic-L-amino-acid decarboxylase activity (1); aspartate 1-decarboxylase activity (2); diphosphomevalonate decarboxylase activity (1); glutamate decarboxylase activity (2); histidine decarboxylase activity (1); methyl/ethyl malonyl-CoA decarboxylase activity (1); ornithine decarboxylase activity (2); orotidine-5'-phosphate decarboxylase activity (1); phosphatidylserine decarboxylase activity (2); phosphoenolpyruvate carboxykinase activity (2); phosphopantothenoylcysteine decarboxylase activity (1); phosphoribosylaminoimidazole carboxylase activity (1); sulfinoalanine decarboxylase activity (2); uroporphyrinogen decarboxylase activity (1); gamma-glutamyl carboxylase activity (1); oxaloacetate decarboxylase activity (4); D-dopachrome decarboxylase activity (1); aconitate decarboxylase activity (1); dehydro-L-gulonate decarboxylase activity (1); UDP-glucuronate decarboxylase activity (1); malonyl-CoA decarboxylase activity (1); 2-oxo-4-hydroxy-4-carboxy-5-ureidoimidazoline decarboxylase activity (1); 4-hydroxy-3-methoxy-5-polyprenylbenzoate decarboxylase activity (1)
